GO term: AP-1 adaptor complex
Species: Mus musculus
Database: Gene Ontology annotations
Description: A heterotetrameric AP-type membrane coat adaptor complex that consists of beta1, gamma, mu1 and sigma1 subunits and links clathrin to the membrane surface of a vesicle; vesicles with AP-1-containing coats are normally found primarily in the trans-Golgi network. In at least humans, the AP-1 complex can be heterogeneric due to the existence of multiple subunit isoforms encoded by different genes (gamma1 and gamma2, mu1A and mu1B, and sigma1A, sigma1B and sigma1C).
Identifier: GO:0030121
Synonyms: HA1; HA1 clathrin adaptor
Parent terms: is a clathrin adaptor complex; part of clathrin coat of trans-Golgi network vesicle
Aspect: cellular component
Evidence codes: IBA biological aspect of ancestor; IEA electronic annotation; ISO sequence orthology; NAS non-traceable author statement

Genes annotated directly (13):
- Aftph (aftiphilin): part of, IBA; IEA; ISO
- Ap1b1 (adaptor protein complex AP-1, beta 1 subunit): part of, NAS PMID:15377783; NAS PMID:27057418; IBA
- Ap1g1 (adaptor protein complex AP-1, gamma 1 subunit): part of, NAS PMID:15377783; NAS PMID:27057418; IEA; IBA
- Ap1g2 (adaptor protein complex AP-1, gamma 2 subunit): part of, IEA; IBA
- Ap1m1 (adaptor-related protein complex AP-1, mu subunit 1): part of, NAS PMID:15377783; IBA
- Ap1m2 (adaptor protein complex AP-1, mu 2 subunit): part of, NAS PMID:27057418; IBA
- Ap1s1 (adaptor protein complex AP-1, sigma 1): part of, NAS PMID:15377783; NAS PMID:2040623; NAS PMID:27057418; IEA
- Ap1s2 (adaptor-related protein complex 1, sigma 2 subunit): part of, NAS PMID:15377783; IEA
- Ap1s3 (adaptor-related protein complex AP-1, sigma 3): part of, NAS PMID:15377783; IEA
- Ap2b1 (adaptor-related protein complex 2, beta 1 subunit): part of, IBA
- Clba1 (clathrin binding box of aftiphilin containing 1): part of, IBA
- Oca2 (oculocutaneous albinism II): part of, ISO PMID:22718909
- Slc18a3 (solute carrier family 18 (vesicular monoamine), member 3): part of, IBA; ISO
